# condensed chromosome, centromeric region

Organism: Bos taurus
Source: Gene Ontology annotations
Aspect: cellular component
Evidence codes: IBA biological aspect of ancestor; IEA electronic annotation

The region of a condensed chromosome that includes the centromere and associated proteins, including the kinetochore. In monocentric chromosomes, this region corresponds to a single area of the chromosome, whereas in holocentric chromosomes, it is evenly distributed along the chromosome.

Genes annotated directly (2):
- NCAPD3 (non-SMC condensin II complex subunit D3): is active in, IBA | located in, IEA
- SYCP2 (synaptonemal complex protein 2): is active in, IBA

Genes annotated directly: located in, IEA (15):
- A0AAA9S2K6
- ATRX (ATRX chromatin remodeler)
- AURKB (aurora kinase B)
- CEBPB (CCAAT enhancer binding protein beta)
- CENPA (centromere protein A)
- CENPB (centromere protein B)
- CENPC (centromere protein C)
- CENPE (centromere protein E)
- KMT5C (lysine methyltransferase 5C)
- LOC782601 (histone H3-like centromeric protein A)
- NCAPG (non-SMC condensin I complex subunit G)
- PLK1 (polo like kinase 1)
- REC8 (REC8 meiotic recombination protein)
- SS18L1 (SS18L1 subunit of BAF chromatin remodeling complex)
- SYCP2L (synaptonemal complex protein 2 like)

Further genes annotated to more specific terms (101):
A0A3Q1LMR9 A0A3Q1M588 A0A3Q1MUD5 ANAPC16 AURKA BIRC5 BUB1 BUB1B BUB3 CDC20 CDT1 CENPH CENPI CENPL CENPO CENPP CENPS CENPT CENPV CENPX CHMP1B CHMP3 CHMP4A CHMP4C CHMP5
CHMP6 CKAP5 DSN1 DYNC1LI1 DYNLL1 FBXO28 GPATCH11 H3-3A H3-3D H3-4 H3-5 HJURP HSF1 INCENP KAT2B KAT5 KAT8 KIF18A KIF2C KNL1 KNSTRN KNTC1 LOC101904477 LOC132343308 LOC613345
LOC780876 LOC781224 LRWD1 MAD1L1 MEAF6 MEIKIN MIS12 MTBP NDC80 NDE1 NDEL1 NEK2 NSL1 NUF2 NUP107 NUP133 NUP37 NUP43 NUP98 ORC2 PAFAH1B1 PLK5 PMF1 PPP1R12A PRP4K
PSEN2 RASSF2 SEH1L SGO1 SGO2 SIN3A SKA1 SKA2 SKA3 SMC1A SPAG5 SPC24 SPC25 SPDL1 SPOUT1 SUGT1 TEX14 TP53BP1 TPR TTK WAPL XPO1 ZNF276 ZW10 ZWILCH
ZWINT

Identifier: GO:0000779
Synonyms: condensed chromosome, centric region
Parent terms: is a chromosome, centromeric region; part of condensed chromosome
Child terms with annotated genes: kinetochore (108)
